Organism: Gallus gallus
Source: Gene Ontology annotations
Aspect: biological process
Evidence codes: IDA direct assay; IEA electronic annotation; IEP expression pattern

Genes annotated directly (2):
- EN2 (engrailed homeobox 2): involved in, IDA PMID:16267555
- TGFB1 (transforming growth factor beta 1): involved in, IEP PMID:15269104

Genes annotated directly: involved in, IEA (11):
DHX34, DSCAM, EGF, EGFR, EREG, FZD7, GLMN, MIF, SDCBP, THBS1, WEE2

Further genes annotated to more specific terms (11):
ARL2BP, CDC42, FZD4, JAK2, MAD2L2, PTK2, SDC4, STK11, STRADA, TENM1, TGFB2

GO term: positive regulation of phosphorylation
Any process that activates or increases the frequency, rate or extent of addition of phosphate groups to a molecule.
Identifier: GO:0042327
Synonyms: up regulation of phosphorylation; up-regulation of phosphorylation; upregulation of phosphorylation
Parent terms: is a regulation of phosphorylation; is a positive regulation of phosphate metabolic process
Regulates: positively regulates phosphorylation
Child terms with annotated genes: positive regulation of protein phosphorylation (11); positive regulation of kinase activity (9)
